Organism: Homo sapiens
Source: Harmonizome dataset Pathway Commons Protein-Protein Interactions
Set type: interacting protein
Association: protein-protein associations from low-throughput or high-throughput protein-protein interaction data
Measurement: association by data aggregation

Genes (4):
- PPP1CA (protein phosphatase 1 catalytic subunit alpha)
- BMI1 (BMI1 proto-oncogene, polycomb ring finger)
- UBC (ubiquitin C)
- FBXO6 (F-box protein 6)

Set: TUSC3
tumor suppressor candidate 3. This gene is a candidate tumor suppressor gene. It is located within a homozygously deleted region of a metastatic prostate cancer. The gene is expressed in most nonlymphoid human tissues including prostate, lung, liver, and colon. Expression was also detected in many epithelial tumor cell lines. Two transcript variants encoding distinct isoforms have been identified for this gene. [provided by RefSeq, Jul 2008] (NCBI Entrez Gene Database, 7991)
Link: http://www.ncbi.nlm.nih.gov/gene/7991
